Hypoxia-Ischemia, Brain
Homo sapiens, Harmonizome dataset DisGeNET Gene-Disease Associations

Link: https://www.disgenet.org/browser/0/1/0/C0752308
Set type: disease
Association: gene-disease associations curated from genetic association studies
Measurement: genetic association by data aggregation from genome-wide association and other genetic association studies

Genes (81):
- ADNP (activity dependent neuroprotector homeobox)
- AGTR2 (angiotensin II receptor type 2)
- AIF1 (allograft inflammatory factor 1)
- AIFM1 (apoptosis inducing factor mitochondria associated 1)
- ALPK3 (alpha kinase 3)
- BAX (BCL2 associated X, apoptosis regulator)
- BCAN (brevican)
- BCL2 (BCL2 apoptosis regulator)
- BCL2L1 (BCL2 like 1)
- BECN1 (beclin 1)
- BMAL1 (basic helix-loop-helix ARNT like 1)
- BMP4 (bone morphogenetic protein 4)
- CASP1 (caspase 1)
- CASP12 (caspase 12 (gene/pseudogene))
- CASP3 (caspase 3)
- CASP8 (caspase 8)
- CASP9 (caspase 9)
- CAST (calpastatin)
- CCL2 (C-C motif chemokine ligand 2)
- CCR2 (C-C motif chemokine receptor 2)
- CCR5 (C-C motif chemokine receptor 5)
- CDK5R1 (cyclin dependent kinase 5 regulatory subunit 1)
- CLOCK (clock circadian regulator)
- CNP (2',3'-cyclic nucleotide 3' phosphodiesterase)
- CXCR3 (C-X-C motif chemokine receptor 3)
- DAXX (death domain associated protein)
- DNMT3A (DNA methyltransferase 3 alpha)
- EGR1 (early growth response 1)
- EIF2S1 (eukaryotic translation initiation factor 2 subunit alpha)
- ELN (elastin)
- EPHA4 (EPH receptor A4)
- EPO (erythropoietin)
- ERO1A (endoplasmic reticulum oxidoreductase 1 alpha)
- FADD (Fas associated via death domain)
- FAS (Fas cell surface death receptor)
- FOXO3 (forkhead box O3)
- GHR (growth hormone receptor)
- GRIN1 (glutamate ionotropic receptor NMDA type subunit 1)
- GRIN2A (glutamate ionotropic receptor NMDA type subunit 2A)
- GRIN2B (glutamate ionotropic receptor NMDA type subunit 2B)
- HCN1 (hyperpolarization activated cyclic nucleotide gated potassium channel 1)
- HDAC3 (histone deacetylase 3)
- HIF1A (hypoxia inducible factor 1 subunit alpha)
- HMOX1 (heme oxygenase 1)
- HSPA1A (heat shock protein family A (Hsp70) member 1A)
- IGF1 (insulin like growth factor 1)
- IGFBP3 (insulin like growth factor binding protein 3)
- IL1B (interleukin 1 beta)
- IL6 (interleukin 6)
- IRAK1 (interleukin 1 receptor associated kinase 1)
- IRAK4 (interleukin 1 receptor associated kinase 4)
- IREB2 (iron responsive element binding protein 2)
- KDR (kinase insert domain receptor)
- LEP (leptin)
- MAP1B (microtubule associated protein 1B)
- MAP1LC3A (microtubule associated protein 1 light chain 3 alpha)
- MAP2 (microtubule associated protein 2)
- MAP3K5 (mitogen-activated protein kinase kinase kinase 5)
- MAPT (microtubule associated protein tau)
- MBD2 (methyl-CpG binding domain protein 2)
- MBP (myelin basic protein)
- MMP3 (matrix metallopeptidase 3)
- MYO15A (myosin XVA)
- NOS2 (nitric oxide synthase 2)
- NTRK1 (neurotrophic receptor tyrosine kinase 1)
- PCLO (piccolo presynaptic cytomatrix protein)
- PDGFB (platelet derived growth factor subunit B)
- PEG3 (paternally expressed 3)
- PLAT (plasminogen activator, tissue type)
- PLAU (plasminogen activator, urokinase)
- PPP1R1B (protein phosphatase 1 regulatory inhibitor subunit 1B)
- PTPN5 (protein tyrosine phosphatase non-receptor type 5)
- PTPRZ1 (protein tyrosine phosphatase receptor type Z1)
- RNF146 (ring finger protein 146)
- SLC9A1 (solute carrier family 9 member A1)
- SPI1 (Spi-1 proto-oncogene)
- TERT (telomerase reverse transcriptase)
- TFAM (transcription factor A, mitochondrial)
- TNF (tumor necrosis factor)
- VEGFA (vascular endothelial growth factor A)
- ZFHX3 (zinc finger homeobox 3)
